Organism: Homo sapiens
Source: Harmonizome dataset DepMap CRISPR Gene Dependency
Set type: cell line
Association: gene-cell line associations by sensitivity of cell line to gene knockdown
Measurement: relative cell proliferation

Genes (271):
HELQ ABCC1 ZIC2 RAD18 FANCG GPR39 ADRB1 LMO4 FUS MECOM ETAA1 CHRFAM7A NPAP1 PCDHGA4 MAD1L1 TLR1 PF4V1 FANCC GGA2 ASF1A RHNO1 LBX1 NUP42 REG3A CELF1
KCNB1 COL27A1 SLC7A11 PALM3 PCDHA1 LATS2 UBN1 API5 MIIP SUN2 PCDH8 FANCL GSTA3 SYT5 CLEC11A HDGFL2 OR2J2 TMEM229B RHOT2 SCN8A TMEM165 DPP10 S1PR2 PADI4 CIP2A
TM9SF3 GP9 SCNN1B FANCE GSTA2 MPI AVPR1A DCBLD1 ZNF419 HMCES KIDINS220 NFASC MON2 FGD5 ZMAT3 GTPBP1 FZR1 FANCF IGF2 MKRN3 RAX2 FCGR2A HPRT1 RBM18 C8G
IGSF3 ARHGAP29 FAAP24 OR52B2 BSG SUPT7L PAX8 SLC68A1 ATAD3A CCDC74B OR4M1 C1QTNF9 SUPT3H GTF3C6 PCDHB13 XPR1 CDK18 LGALS16 HIP1 SLC35D3 PHGR1 CADM2 FYB2 FANCI PM20D1
LRRC8A TEKTL1 UPB1 OXSR1 ATP2C1 POC1A CUL4A GAST ASB12 SDHAF1 NFIA OR6M1 PARD6B AQP8 NR2C2 LIG1 C2CD3 SPECC1L AHNAK ARL5C POLQ KCND3 BCAR3 MAPK1IP1L OR52E8
GJC2 OR52N5 SLC27A3 SPATA31A1 PLEKHM3 OR10H2 PRUNE2 RMDN1 CPNE9 CTBP2 PHF8 ZNF668 VWA2 EPHX3 PARP1 GAS2L1 SLC25A28 RAD51B ATP10A ARHGEF4 YOD1 KRTAP3-1 KLHL12 KRT6B ADCY7
USP1 MARCO OLIG2 RFWD3 PIK3C2B PPM1F PTGER2 PITRM1 REV1 CCDC77 HOOK3 CES1 OR5AP2 SCX FANCM COQ8B ISLR2 TYSND1 AGL FGD3 CAPG TET3 RSPH14 NUDT5 FAM117B
TMEM43 OTUD5 CHCHD5 RGS9BP LRIT1 GRM4 MITD1 EIF2AK1 PURG DLD ARF6 GATAD2B TEDC1 OR5AC2 PPCDC PGM3 OPA3 RNF121 SPTLC2 KRT31 ARMC5 TFAP2D ASH1L CEP43 MFAP5
SPATA31A3 FAM120AOS TMEM41B CXXC5 TGM6 SDHA PRDX1 USP14 KRT2 SLC8A3 LRIT3 TRAF2 TSC2 RASAL3 TSHZ2 CLCC1 HOPX TUBA3C ANKRD33 POLR3D SMKR1 KRT18 PLEK2 PCM1 HSPA2
OR56A1 RASGEF1B SLC28A3 MBD5 KRT74 SLCO3A1 HAS1 EPN2 PPP1R1A KCNN1 NLRP2 NAALADL1 FAM178B BET1 CCP110 NMNAT2 CEP44 ATP6V0A1 SH3TC1 SH3BGRL3 NBEAL1 PEBP1 CARS2 APOBEC3H KLHL22
APBA2 ZNF470 CPT1A SND1 HOXA7 TMEM54 GAGE12H FMO1 MGAT3 CNOT2 DQX1 ZNF264 GGACT POLR2M FANCA NOTO LAT HERC2 VSIG8 FCMR FCGR3B

Set: JHOS4
High-Grade Serous Ovarian Cancer cell line (Cancer Dependency Map)
Link: https://depmap.org/portal/cell_line/ACH-000584
